# arsenate ion transmembrane transport

Organism: Mus musculus
Source: Gene Ontology annotations
Aspect: biological process
Evidence codes: ISO sequence orthology

The process in which arsenate is transported across a membrane.

Genes annotated directly (1):
- Slc34a1 (solute carrier family 34 (sodium phosphate), member 1): involved in, ISO

Identifier: GO:1901684
Parent terms: is a arsenite transport; is a transmembrane transport
